Organism: Homo sapiens
Source: miEAA, miRBase Seed family mature

microRNAs (1):
- hsa-miR-6507-5p

microRNA set: AAGAAUA
